# Cocaine Dependence

Organism: Homo sapiens
Source: DisGeNET, all sources
Class: Mental or Behavioral Dysfunction

Score 0.3 or more (144):
DRD2, SLC6A3, GABRA2, OPRK1, OPRM1, SLC6A4, PDYN, CNR1, COMT, DRD3, CAMK4, CREB1, NPY, HTR1B, FAM53B, DBH, BCHE, BDNF, CHRNA5, NR3C1, OPRD1, CHRNB3, GRM5, HCRT, NSF,
PER2, TPH2, ADRA1A, GRK3, ARRB2, CAMK2A, CDK5, CHRNA3, CRHR1, DRD1, GALR1, GSTP1, HCRTR1, HTR2A, MAOA, MECP2, NPY2R, PAWR, PER1, MAPK3, SLC18A2, TACR3, HOMER2, HOMER1, CLOCK,
CARTPT, HDAC5, SIGMAR1, NCS1, PRMT6, ANKK1, MIR212, CDNF, RHOA, AVP, CALM1, CALM2, CAMK2B, RUNX2, CCKBR, SCARB1, CES1, CHRM5, CHRNB4, CRH, CRHBP, CRHR2, DNAH8, EGR1, ESR2,
FDFT1, FGF2, FOS, FOSB, GABBR1, GABRG2, GAD1, GAD2, GDNF, GRIA1, GRIA2, GRIN1, HTR1A, ILK, JUND, SMAD1, SMAD3, SMAD5, MC4R, NGF, NTRK2, POMC, MAPK1, PRL, SNORD15A,
SLC1A2, SMARCA4, SNCA, TYK2, CES2, RPS6KA5, HDAC4, GPHN, EHMT2, ARC, APOL2, GPSM1, AGO2, KLHL5, GHRL, TENM3, SMURF1, LRRC7, SYT13, GCC1, ICE2, MANEA, SRCIN1, COL21A1, ATP9B,
CCSER1, MIR130A, MIR136, MIR137, MIR138-1, MIR154, MIR186, MIR181A1, MIR148B, MIR324, MIR337, MIR376C, MIR369, MIR380, MIR384, MIR488, NPS, MIR665, MIR301B

Score 0.1 to 0.3 (2):
OR3A2 NCOR2

Score below 0.1, mostly text-mined (53):
- PNOC (prepronociceptin)
- CACNA1D (calcium voltage-gated channel subunit alpha1 D)
- OPRL1 (opioid related nociceptin receptor 1)
- NOL3 (nucleolar protein 3)
- SPINT2 (serine peptidase inhibitor, Kunitz type 2)
- TAAR1 (trace amine associated receptor 1)
- ADRB2 (adrenoceptor beta 2)
- FLVCR2 (FLVCR choline and putative heme transporter 2)
- CHRM4 (cholinergic receptor muscarinic 4)
- CCR5 (C-C motif chemokine receptor 5)
- DRD4 (dopamine receptor D4)
- EXTL3 (exostosin like glycosyltransferase 3)
- GLI2 (GLI family zinc finger 2)
- GRM2 (glutamate metabotropic receptor 2)
- HMGB1 (high mobility group box 1)
- HTR2C (5-hydroxytryptamine receptor 2C)
- LEP (leptin)
- ABCB1 (ATP binding cassette subfamily B member 1)
- PIK3CA (phosphatidylinositol-4,5-bisphosphate 3-kinase catalytic subunit alpha)
- PIK3CB (phosphatidylinositol-4,5-bisphosphate 3-kinase catalytic subunit beta)
- PIK3CD (phosphatidylinositol-4,5-bisphosphate 3-kinase catalytic subunit delta)
- PIK3CG (phosphatidylinositol-4,5-bisphosphate 3-kinase catalytic subunit gamma)
- MAP2K1 (mitogen-activated protein kinase kinase 1)
- RGS4 (regulator of G protein signaling 4)
- SST (somatostatin)
- TLR3 (toll like receptor 3)
- TLR4 (toll like receptor 4)
- UMOD (uromodulin)
- CHRNA6 (cholinergic receptor nicotinic alpha 6 subunit)
- KALRN (kalirin RhoGEF kinase)
- F2RL3 (F2R like thrombin or trypsin receptor 3)
- ATP2C2 (ATPase secretory pathway Ca2+ transporting 2)
- NFAT5 (nuclear factor of activated T cells 5)
- WDHD1 (WD repeat and HMG-box DNA binding protein 1)
- BAZ1A (bromodomain adjacent to zinc finger domain 1A)
- STK38 (serine/threonine kinase 38)
- NTNG1 (netrin G1)
- BRD4 (bromodomain containing 4)
- SMUG1 (single-strand-selective monofunctional uracil-DNA glycosylase 1)
- NLN (neurolysin)
- NTNG2 (netrin G2)
- OPN4 (opsin 4)
- LINC01854 (long independently transcribed non-coding RNA 1854)
- C1QL2 (complement C1q like 2)
- KCTD20 (potassium channel tetramerization domain containing 20)
- LINC02052 (long independently transcribed non-coding RNA 2052)
- CPP (ceruloplasmin pseudogene)
- PWAR4 (Prader Willi/Angelman region RNA 4)
- MIR124-1 (microRNA 124-1)
- MIR124-3 (microRNA 124-3)
- MIR153-1 (microRNA 153-1)
- MIR9-1 (microRNA 9-1)
- LINC02210-CRHR1 (LINC02210-CRHR1 readthrough)

UMLS: C0600427
